# PMC11087094__F3

Organism: Homo sapiens
Source: Harmonizome dataset PFOCR Pathway Figure Associations 2024
Set type: pathway
Association: protein-pathway associations extracted from figures in published literature
Measurement: association by literature curation

Four most related metabolic pathways in digestive system tumors (Pathway Figure Optical Character Recognition, )

Genes (11):
- ACY1 (aminoacylase 1)
- ADSS1 (adenylosuccinate synthase 1)
- ARG1 (arginase 1)
- ASL (argininosuccinate lyase)
- ASS1 (argininosuccinate synthase 1)
- GCAT (glycine C-acetyltransferase)
- GLS (glutaminase)
- GOT1L1 (glutamic-oxaloacetic transaminase 1 like 1)
- OTC (ornithine transcarbamylase)
- PC (pyruvate carboxylase)
- SDS (serine dehydratase)

Study: PMC11087094
Link: https://pfocr.wikipathways.org/figures/PMC11087094__F3.html
